GO term: larval fat body development
Species: Drosophila melanogaster
Database: Gene Ontology annotations
Description: The process whose specific outcome is the progression of the larval fat body over time, from its formation to the mature structure. The larval fat body consists of a bilaterally symmetrical monolayer of cells lying between the gut and the muscles of the body wall. As in other tissues of the larva, the cells of the fat body complete their divisions in the embryo and increase in size and ploidy during larval life.
Identifier: GO:0007504
Parent terms: is a fat body development; part of instar larval development
Aspect: biological process
Evidence codes: IMP mutant phenotype

Genes annotated directly (3):
- gbb (glass bottom boat): involved in, IMP PMID:9521913
- SPARC (Secreted protein, acidic, cysteine-rich): involved in, IMP PMID:25529377
- Torsin (torsin): involved in, IMP PMID:27453503
